# fructose 6-phosphate metabolic process

Organism: Saccharomyces cerevisiae S288C
Source: Gene Ontology annotations
Aspect: biological process
Evidence codes: IBA biological aspect of ancestor; IDA direct assay; IEA electronic annotation

The chemical reactions and pathways involving fructose 6-phosphate, also known as F6P. The D-enantiomer is an important intermediate in glycolysis, gluconeogenesis, and fructose metabolism.

Genes annotated directly (2):
- PFK1 (6-phosphofructokinase subunit alpha): involved in, IDA PMID:6219673; IEA; IBA
- PFK2 (6-phosphofructokinase subunit beta): involved in, IDA PMID:6219673; IEA; IBA

Complexes and other annotated entities (1):
- 6-phosphofructokinase complex: involved in, IDA PMID:6219673

Identifier: GO:0006002
Synonyms: fructose 6-phosphate metabolism
Parent terms: is a organophosphate metabolic process; is a carbohydrate derivative metabolic process
